# BL677 (LEO1)

Organism: Homo sapiens
Source: Harmonizome dataset NURSA Protein Complexes
Set type: protein complex
Association: protein-protein complex associations by identification of protein in complex recovered using IP-MS
Measurement: protein complex by immuno-precipitation followed by mass spectrometry

Genes (161):
H2AC8, DDX21, RGPD4, ZBTB10, H1-3, TUBB, RPS8, PUS10, HNRNPC, ACTG2, RPS3, GTF2H2C_2, DHX9, HSPA1B, POLR1E, RPL10A, AFF1, ELOA, EEF1A2, RPL3, TUBA1A, RPL6, HNRNPU, FLNA, PRPF40A,
LEO1, RPL7, TUBB6, RBM25, POLR2A, PNKP, TOX3, TERF2IP, ELP4, TOX4, HSPA1A, RPLP2, NADK2, PCBP1, RANBP2, SNRPD3, HRNR, RCC1, TUBB2A, LARP7, TRIM28, HSPA5, DIDO1, PPP1CC, CDK9,
PRDX1, SRSF1, WDR82, RGPD3, ELOB, KPNA2, CDC73, DDX17, HSPA8, SFPQ, RPS7, BAZ2A, HCFC1, USH2A, EIF4B, RPL35, TUBA3E, MDC1, SRSF9, HNRNPM, RPS13, ELOC, RFC4, SMTN, RPL13,
CTR9, SMARCA5, SUMO1, DSP, CCNT1, RPS14, RPL8, HSPA6, POLR1C, TRIP12, MLLT3, HNRNPAB, DDX3Y, RFC1, UBA52, PCMTD1, TUBB4B, RPL18, RPS11, SKIC8, RPS16, PARP1, SRP14, SMARCE1, NUMA1,
TOP2B, TXN, MKI67, WRNIP1, RPS9, ACTB, VIM, EXOSC6, ILF2, PPP1R10, TUBA1B, PAF1, PBRM1, HSPA2, NAT10, LMNA, RUVBL1, RANGAP1, RPL11, ELAVL1, EEF1G, RBBP7, RPS18, RPS3A, MLLT1,
RPS25, RPLP0, CCAR2, NOLC1, HSPB1, AFF4, TOP1, TOP2A, NHP2, TOP1MT, RFC3, HEXIM1, EEF1A1, NPM1, AHNAK, RFC2, RPL4, FGR, PPP1CB, RBM15, RGPD8, TARDBP, NONO, POLR1A, NUCLEOLIN,
IQGAP1, RPS19, HSPA9, DDX5, TUBA1C, CLTC, RPL7A, TCOF1, ACTL6A, ACTC1, PPP1CA
